Relations of Homo sapiens GPR156 in MSigDB transcription factor motif sets, through Pathway Commons

GPR156 has its expression controlled by IL10; LMO2; MEIS1; TCF3; TGIF1.